abnormal axis specification
Xenopus laevis, Xenbase phenotype annotations

Abnormal axis specification.

Identifier: XPO:0116433

Genes whose perturbation gives this phenotype (9):
- bmp2.L (bone morphogenetic protein 2 L homeolog): mRNA injection PMID:31490923
- bmpr1a.L (bone morphogenetic protein receptor type 1A L homeolog): mRNA injection PMID:26973133
- bmpr1a.S (bone morphogenetic protein receptor type 1A S homeolog): mRNA injection PMID:26973133
- ctnnb1.L (catenin beta 1 L homeolog): mRNA injection PMID:25266658
- ctnnb1.S (catenin beta 1 S homeolog): mRNA injection PMID:25266658
- kcp.L (kielin/chordin-like protein L homeolog): mRNA injection PMID:31490923
- nog.L (noggin L homeolog): mRNA injection PMID:26973133
- nog.S (noggin S homeolog): mRNA injection PMID:26973133
- pnhd.L (pinhead L homeolog): mRNA injection PMID:32859582
